# nicotine hypersensitive WBPhenotype:0001202

Organism: Caenorhabditis elegans
Source: WormEnrichr library RNAi Phenotypes WormBase 2018
Set type: genes associated with a phenotype

Genes (52):
- kin-20 (Casein kinase I isoform delta)
- ccr-4 (poly(A)-specific ribonuclease)
- mltn-5 (MLt-TeN (mlt-10) related)
- ant-1.4 (ADP/ATP translocase)
- ptr-14 (SSD domain-containing protein)
- srr-10 (Serpentine Receptor, class R)
- let-2 (Collagen alpha-2(IV) chain)
- mup-2 (Troponin T)
- T04F3.1 (Aminotransferase class I/classII large domain-containing protein)
- tax-6 (Serine/threonine-protein phosphatase 2B catalytic subunit)
- Y48G1C.8 (DUF7747 domain-containing protein)
- ifa-1 (Intermediate filament protein A;Intermediate filament protein ifa-1)
- pgp-12 (P-GlycoProtein related)
- mca-3 (Calcium-transporting ATPase)
- wrm-1 (Armadillo repeat-containing protein wrm-1)
- tufm-1 (Elongation factor Tu, mitochondrial)
- ant-1.3 (ADP/ATP translocase)
- C05C9.1 (BPI2 domain-containing protein)
- met-1 (Histone-lysine N-methyltransferase)
- snpc-4 (snRNA-activating protein complex subunit 4 homolog)
- unc-87 (Protein unc-87)
- hpa-2 (pseudo)
- col-51 (Nematode cuticle collagen N-terminal domain-containing protein)
- ant-1.1 (ADP/ATP translocase)
- mlt-11 (Papilin)
- T20B12.3 (nucleolar complex associated 4)
- best-24 (Bestrophin homolog 24)
- unc-89 (Muscle M-line assembly protein unc-89)
- vit-6 (Vitellogenin-6)
- mca-2 (Calcium-transporting ATPase)
- glr-9 (Solute-binding protein family 3/N-terminal domain-containing protein)
- cpsf-1 (Cleavage/polyadenylation specificity factor A subunit C-terminal domain-containing protein;putative cleavage and polyadenylation specificity factor subunit 1)
- appg-1 (Activated in Blocked Unfolded protein response;Cysteine rich repeat-containing domain protein)
- F33E11.3 (Protein phosphatase 1 regulatory subunit 21 N-terminal domain-containing protein)
- ribo-1 (Dolichyl-diphosphooligosaccharide--protein glycosyltransferase subunit 1)
- hsp-1 (Heat shock protein hsp-1)
- cdc-48.1 (Transitional endoplasmic reticulum ATPase homolog 1)
- lotr-1 (HTH OST-type domain-containing protein)
- catp-6 (Cation-transporting ATPase 13A3;Cation-transporting P-type ATPase N-terminal domain-containing protein;putative cation-transporting ATPase catp-6)
- mltn-4 (pseudo)
- K01D12.7 (DNA-binding protein)
- ssl-1 (Helicase ssl-1)
- mltn-3 (MLt-TeN (mlt-10) related)
- K01D12.15 (DNA-binding protein)
- patr-1 (Protein PAT1 homolog 1)
- srr-9 (Gustatory receptor)
- srr-8 (Serpentine Receptor, class R)
- F44E5.1 (ATP synthase subunit e, mitochondrial)
- tnt-2 (Troponin T)
- hsp-3 (Heat shock 70 kDa protein C)
- exc-12 (Protein PNS1)
- sra-3 (Serpentine receptor class alpha-3)
